Organism: Homo sapiens
Source: ChEA3 tissue library, lymphatic
Content: genes co-expressed with the factor in samples of this tissue

Co-expressed genes (300):
SRGN, CYTIP, BTG3, ADGRE5, RNF157, BHLHE40, OXNAD1, TUBA4A, GZMB, PLIN2, SLAMF7, SLC2A3, GTF2B, GBP2, IFNG, UPP1, SAMSN1, SLAMF1, PDE4D, TIFA, RIPK2, SH2D2A, KIF5A, HAVCR2, IDI1,
TGM5, SELENOK, SERPINB8, GZMA, MB21D2, ARHGEF3, STAT4, IL10, MTFP1, ITPRIPL1, ENO2, ALOX5AP, IVNS1ABP, DUSP10, CYCS, TANK, LTA, ERI1, RP4-756H11.5, DYNLT1, MAD2L2, CXorf65, ANKRD37, GPAT3, RAB27A,
CCL3, DNAJA1, CCSER2, SLC25A44, PLAAT4, FAS, LIMK2, RAB9A, SESN2, CCL4, CD274, ZNF394, IL33R, CCR5, CRISPLD1, WDR54, MAP3K8, CCNH, PGD, PIGA, ARID3B, SMNDC1, PBX4, SYTL3, RHEBL1,
PDE6D, BCAS2, GZMK, RAB33A, IRAK2, EBP, CYP26A1, TBC1D25, GYG1, ANTXR2, CD2, POC1B, CASR, CSF2RB, PPP1R15B, CLDND1, JAKMIP1, CLEC2B, JMJD6, BAK1, GPR171, LCMT1, CDC42SE2, ASNSP1, IL26,
TNF, PRDM1, GIPR, TAGAP, PRKCQ, ENPP6, STIM1, GBP5, DOK2, PIM1, FBXO6, PSAT1P1, GLRXP3, GALM, DPP4, CCL22, GLA, ID2, CCL1, NKG7, MRPS6, C17orf107, KANSL3, GPR84, ZNF331,
RAB39B, DUSP5, USB1, KIR2DL4, PRF1, DEDD2, CDKN2D, TOMM20P2, CD226, ADIPOR1, ISOC1, BEX5, NR4A2, LHX1, PTGER3, OSM, RORA, GPR19, P2RY10, B4GALT3, SUPV3L1, SURF2, PTGER2, VDAC2P3, RHOG,
PYHIN1, YARS1, PGDP1, CXCR4, TPT1P7, AK4P1, SFXN1, AP000580.1, TRABD2A, ENO1P1, MTHFD2, KIF2A, AREG, ZHX1-C8orf76, RP11-298A10.2, PMAIP1, CCL3L1, SURF4, CDR2, SDR42E1P5, TICAM1, THAP2, HMSD, TRAV12-1, RP11-61L23.2,
VCF1, NCAM1, USP36, IL2RB, CDKN1B, GOLGA7, MXI1, GOLGA8IP, GRPEL1, ADGRG3, OSER1, S100A5, ELF1, ISCA1, N4BP1, CCR1, RNF113A, TRAV29DV5, STAMBPL1, TNFSF8, DYNLT3, RCHY1, SLC3A2, RPLP2, DUSP11,
SPATA2, KLRC2, WBP11, MAPK1IP1L, GDE1, TRAV8-1, CXCR6, RP11-149F8.3, IFIT1P1, TRAT1, GMCL1, RGS6, C4orf50, CCND2, GLRX, GPR183, RLF, ICAM1, RP11-154D3.1, RP11-170L3.4, SRSF10P1, LETM2, PTTG1, KANSL2, SFMBT1,
ACAA2, DUSP12, EMC7, HPCAL4, P4HA1, PIK3R5, ETV3L, IKZF5, LACC1, LDHA, SLFN13, IKZF4, PPP1R2C, IL12RB1, POLR1D, B4GALNT1, MMP13, PFKFB3, AC093838.4, SLC35D1, FAM107B, HCST, PORCN, RGCC, KLRC3,
LINS1, PRDM13, FASLG, SERPINB9, PRELID1P1, CD48, KCNAB2, SYTL2, ATP5MFP6, YPEL5, NARF, PGK1, ADPRM, GHSR, RP4-742C19.12, PSTPIP2, CISH, KPNA1, CCL4L2, ASTL, G0S2, ALDOC, FCER1G, NOD2, CYLD,
PSTPIP1, SNRPA1, CD58, CA13, GNLY, PSMD11, CCNHP1, CCDC184, TRAV14DV4, TAF3, CCDC28A, CCNA1, GNA13, PSMA1, PTGER4, GAPDHP74, GPBP1, SYT11, FOXB1, METTL4, COXFA4L3, IL12RB2, CASP9, RP11-90O23.1, RP11-62H7.2

Transcription factor: CREM (cAMP responsive element modulator)
